# Smith-Lemli-Opitz syndrome type 2

Organism: Homo sapiens
Source: Enrichr library Rare Diseases GeneRIF ARCHS4 Predictions
Set type: genes associated with a disease
Resource: https://www.ncbi.nlm.nih.gov/gene/about-generif

Genes (200):
ACAT2, ADAMTS12, ADAMTS2, ADH5, ANAPC11, APOO, ARL3, ARPC1A, BAG4, BEX3, BZW1, C14orf119, C1orf198, CALU, CCDC167, CCN2, CD248, CDC25C, CDH11, CDH2, CHP1, CKAP4, CLMP, CNIH4, COA3,
COL12A1, COL1A2, COL4A5, COL5A1, COL5A2, COL6A1, COPS6, COPS8, COX6A1, CREB3L1, CSRP2, CTTN, CYP51A1, DIPK2A, DNAJA1, DNAJA2, DRG1, DSTN, DUSP14, DYNLL1, ECHS1, EEF1E1, EFEMP2, EHD2, EIF2S1,
EIF2S3, EIF3I, ELOVL6, ENAH, EPHB2, ERG28, EXT1, FADS1, FAM114A1, FBN2, FDFT1, FDPS, FERMT2, FKBP14, FKBP9, FLRT3, FSTL1, GGH, GMNN, GPC6, GPX8, H2AZ1, HACD3, HMGB3, IDH1,
IFT22, IGDCC4, ILF2, IRS1, KDELR3, KPNA2, LAMA1, LDHB, LOXL1, LOXL2, LRIG3, LSM12, MAGED2, MAK16, MAPK1IP1L, MFAP2, MGST1, MORF4L1, MORF4L2, MOSPD1, MPZL1, MRPL13, MRPL14, MRPL17, MRPL27,
MRPL39, MRPL51, MSMO1, MTCH2, MYL6, NDUFV2, NME1, NSDHL, NUTF2, NXN, OSTC, P3H2, PAFAH1B3, PARVA, PDHB, PDZD11, PGM3, PLEKHA5, PLS3, PPIB, PPIC, PRDX1, PRDX2, PRDX3, PRDX4,
PRXL2A, PSMA1, PSMA2, PSMA3, PSMA4, PSMB1, PSMB4, PSMB5, PSMB6, PSMB7, PSMD10, PSMD11, PSMD14, PTBP2, PTGFRN, PTS, PXDN, RAI14, RAN, RARS1, RDX, REXO2, RHOBTB3, RNASEH2A, RO60,
S100A13, SAR1A, SC5D, SEC13, SEPTIN10, SEPTIN11, SERPINH1, SKA2, SKP1, SLC12A8, SLC25A5, SLC30A7, SLIT2, SMARCA1, SNRPC, SNRPD2, SNRPG, SNX7, SPARC, SQLE, SRP14, SRRM1P3, SSBP1, SUMO1, TBL1XR1,
TCEAL8, TCEAL9, TEAD1, TMEM14C, TMEM41B, TMEM47, TMEM97, TMEM98, TMTC3, TNFRSF12A, TOMM5, TPI1, TSPAN6, TUBG1, TXNDC17, UBE2T, VASN, VDAC2, VPS25, WNT5A, WNT5B, WWC2, YIF1A, YIPF5, ZNF286A
